gamma-butyrobetaine dioxygenase activity
Rattus norvegicus, Gene Ontology annotations

Catalysis of the reaction: 2-oxoglutarate + 4-(trimethylammonio)butanoate + O2 = carnitine + CO2 + succinate.

Identifier: GO:0008336
Synonyms: g-butyrobetaine dioxygenase activity; gamma-butyrobetaine,2-oxoglutarate dioxygenase activity
Parent terms: is a 2-oxoglutarate-dependent dioxygenase activity
Aspect: molecular function
Evidence codes: IBA biological aspect of ancestor; IDA direct assay; IEA electronic annotation; IMP mutant phenotype; ISO sequence orthology; ISS sequence or structural similarity; TAS traceable author statement

Genes annotated directly (1):
- Bbox1 (gamma-butyrobetaine hydroxylase 1): enables, IMP PMID:10526231; TAS PMID:10526231; IDA PMID:9546596; IEA; 3 more
